Relations of Homo sapiens KIN in curated interaction databases, through Pathway Commons

KIN interacts with AHCY (IntAct) [PMID 28877994]; ALYREF (BioGRID) [PMID 24140279]; BCAR1 (BioGRID) [PMID 33001583]; BRD7 (BioGRID) [PMID 30940648]; BUD13 (BioGRID) [PMID 24140279]; C16orf78 (IntAct/BioGRID) [PMID 30021884]; COP1 (BioGRID) [PMID 37689310]; CTTN (IntAct) [PMID 28877994]; DDRGK1 (BioGRID) [PMID 32807901]; DDX17 (BioGRID) [PMID 24140279]; DDX21 (BioGRID) [PMID 24140279]; DDX23 (BioGRID) [PMID 34079125]; DDX3X (BioGRID) [PMID 24140279]; DDX5 (BioGRID) [PMID 24140279]; DNAJC17 (BioGRID) [PMID 26344197]; EFTUD2 (BioGRID) [PMID 24140279]; EIF2D (BioGRID) [PMID 26344197]; FZR1 (BioGRID) [PMID 33306668]; HECW2 (BioGRID) [PMID 24163370]; HNRNPCL2 (BioGRID) [PMID 33961781]; LUC7L2 (BioGRID) [PMID 24140279]; MAP4K2 (BioGRID) [PMID 32640226]; METTL22 (IntAct/BioGRID) [PMID 23349634, 24140279, 28514442, 33961781]; MIR1-1 (BioGRID) [PMID 28431233]; MIR363 (BioGRID) [PMID 28431233].
KIN interacts with MYC (BioGRID) [PMID 30415952]; NAPA (IntAct) [PMID 28877994]; NAPG (IntAct) [PMID 28877994]; OGFOD2 (BioGRID) [PMID 35831314]; PABPC1 (BioGRID) [PMID 26344197]; PARP1 (BioGRID) [PMID 24140279]; PCNA (BioGRID) [PMID 15831485]; PHB1 (BioGRID) [PMID 27025967]; PHGDH (IntAct) [PMID 28877994]; PLCL1 (IntAct/BioGRID) [PMID 30021884]; PLEKHA4 (BioGRID) [PMID 31091453]; PLEKHA7 (IntAct) [PMID 28877994]; PRPF38A (BioGRID) [PMID 24140279]; RBM39 (BioGRID) [PMID 24140279]; RECQL5 (BioGRID) [PMID 26344197]; RPA1 (BioGRID/HPRD) [PMID 12754299, 15831485]; RPA2 (BioGRID/HPRD) [PMID 12754299]; RPL12 (BioGRID) [PMID 24140279]; RPL14 (BioGRID) [PMID 24140279]; RPL18 (BioGRID) [PMID 24140279]; RPL18A (BioGRID) [PMID 24140279]; RPL19 (BioGRID) [PMID 24140279]; RPL27A (BioGRID) [PMID 24140279]; RPL3 (BioGRID) [PMID 24140279]; RPL31 (BioGRID) [PMID 34079125].
KIN interacts with RPL4 (BioGRID) [PMID 24140279]; RPL6 (BioGRID) [PMID 24140279]; RPL7A (BioGRID) [PMID 24140279]; RPL8 (BioGRID) [PMID 24140279]; RPLP0 (BioGRID) [PMID 24140279]; RPN1 (IntAct) [PMID 28877994]; RPRD1B (IntAct) [PMID 28877994]; RPSA (IntAct) [PMID 28877994]; RRAS (BioGRID) [PMID 33961781]; RRBP1 (IntAct) [PMID 28877994]; RSPRY1 (IntAct) [PMID 28877994]; SAFB (IntAct) [PMID 28877994]; SAR1B (BioGRID) [PMID 35844135]; SDC4 (IntAct) [PMID 28877994]; SEC13 (IntAct) [PMID 28877994]; SEC23A (IntAct) [PMID 28877994]; SEC23B (IntAct) [PMID 28877994]; SEC24C (IntAct) [PMID 28877994]; SEH1L (IntAct) [PMID 28877994]; SEMA7A (IntAct) [PMID 28877994]; SEPHS1 (IntAct) [PMID 28877994]; SEPTIN2 (IntAct) [PMID 28877994]; SEPTIN7 (IntAct) [PMID 28877994]; SERPINH1 (IntAct) [PMID 28877994]; SET (IntAct) [PMID 28877994].
KIN interacts with SETD1A (IntAct) [PMID 28877994]; SF1 (IntAct) [PMID 28877994]; SFPQ (IntAct) [PMID 28877994]; SGF29 (IntAct) [PMID 28877994]; SGTA (IntAct) [PMID 28877994]; SH3GL1 (IntAct) [PMID 28877994]; SH3KBP1 (IntAct) [PMID 28877994]; SHKBP1 (IntAct) [PMID 28877994]; SIPA1L3 (IntAct) [PMID 28877994]; SLBP (IntAct) [PMID 28877994]; SLX4 (BioGRID) [PMID 37071664]; SMN1 (IntAct) [PMID 28877994]; SMN2 (IntAct) [PMID 28877994]; SMTN (IntAct) [PMID 28877994]; SNRNP200 (BioGRID) [PMID 24140279]; SNRNP40 (BioGRID) [PMID 37689310]; SNRNP70 (IntAct/BioGRID) [PMID 28877994, 29802200]; SNRPA (BioGRID) [PMID 35271311]; SNRPB (BioGRID) [PMID 35271311]; SNRPC (BioGRID) [PMID 35271311]; SNW1 (IntAct) [PMID 28877994]; SNX9 (IntAct) [PMID 28877994]; SORBS1 (IntAct) [PMID 28877994]; SORBS2 (IntAct) [PMID 28877994]; SPINT1 (IntAct) [PMID 28877994].
KIN interacts with SPTAN1 (IntAct) [PMID 28877994]; SPTBN1 (IntAct) [PMID 28877994]; SQSTM1 (IntAct) [PMID 28877994]; SRC (IntAct) [PMID 28877994]; SRRM2 (IntAct) [PMID 28877994]; SRRT (IntAct) [PMID 28877994]; SSR1 (IntAct) [PMID 28877994]; STAU1 (BioGRID) [PMID 36232890]; STOML2 (IntAct) [PMID 28877994]; STON2 (IntAct) [PMID 28877994]; TNIP2 (BioGRID) [PMID 27609421]; ZNF330 (BioGRID) [PMID 34079125]; ZRANB1 (BioGRID) [PMID 35944360].
KIN is in a complex with PCNA (CORUM) [PMID 15831485]; RPA1 (CORUM) [PMID 15831485].